Organism: Homo sapiens
Source: DSigDB
Evidence: approved drug, PubChem bioassay activity

Targets (5):
- CHRM5 (cholinergic receptor muscarinic 5): IC50 0.000158 uM
- CHRM1 (cholinergic receptor muscarinic 1): IC50 0.0001 uM; IC50 0.00014 uM
- CHRM3 (cholinergic receptor muscarinic 3): IC50 5.01e-05 uM; IC50 0.000126 uM; IC50 0.00017 uM
- CHRM2 (cholinergic receptor muscarinic 2): IC50 3.98e-05 uM; IC50 0.000126 uM; IC50 0.00017 uM
- CHRM4 (cholinergic receptor muscarinic 4): IC50 0.0002 uM

Compound: Aclidinium bromide
